Spinocerebellar ataxia type 7 ORPHA:94147
Homo sapiens, Enrichr library Orphanet Augmented 2021

Set type: genes associated with a disease
Resource: http://www.orphadata.org/

Genes (101):
- ACAP2 (ArfGAP with coiled-coil, ankyrin repeat and PH domains 2)
- AKAP13 (A-kinase anchoring protein 13)
- ANKHD1 (ankyrin repeat and KH domain containing 1)
- ANKRD12 (ankyrin repeat domain 12)
- ANKRD44 (ankyrin repeat domain 44)
- ARID4A (AT-rich interaction domain 4A)
- ARID4B (AT-rich interaction domain 4B)
- ATAD2B (ATPase family AAA domain containing 2B)
- ATM (ATM serine/threonine kinase)
- ATXN7 (ataxin 7)
- BICRAL (BICRA like chromatin remodeling complex associated protein)
- BOD1L1 (biorientation of chromosomes in cell division 1 like 1)
- BRD10 (bromodomain containing 10)
- CARINH (colitis associated IRF1 antisense regulator of intestinal homeostasis)
- CCNL1 (cyclin L1)
- CENPC (centromere protein C)
- CEP350 (centrosomal protein 350)
- CHD2 (chromodomain helicase DNA binding protein 2)
- CLEC2D (C-type lectin domain family 2 member D)
- CNOT6L (CCR4-NOT transcription complex subunit 6 like)
- CNTRL (centriolin)
- CREBRF (CREB3 regulatory factor)
- ELF2 (E74 like ETS transcription factor 2)
- ELK4 (ETS transcription factor ELK4)
- EPC1 (enhancer of polycomb 1)
- FRYL (FRY like transcription coactivator)
- GVINP1 (GTPase, very large interferon inducible pseudogene 1)
- HELB (DNA helicase B)
- HELZ (helicase with zinc finger)
- HIPK1 (homeodomain interacting protein kinase 1)
- HIVEP1 (HIVEP zinc finger 1)
- HYCC2 (hyccin PI4KA lipid kinase complex subunit 2)
- INO80D (INO80 complex subunit D)
- ITK (IL2 inducible T cell kinase)
- ITSN2 (intersectin 2)
- KANSL1 (KAT8 regulatory NSL complex subunit 1)
- KAT6A (lysine acetyltransferase 6A)
- KDM5A (lysine demethylase 5A)
- KMT2C (lysine methyltransferase 2C)
- KMT2E (lysine methyltransferase 2E (inactive))
- LNPEP (leucyl and cystinyl aminopeptidase)
- LYST (lysosomal trafficking regulator)
- MAP3K1 (mitogen-activated protein kinase kinase kinase 1)
- MAP3K2 (mitogen-activated protein kinase kinase kinase 2)
- MARF1 (meiosis regulator and mRNA stability factor 1)
- MCM9 (minichromosome maintenance 9 homologous recombination repair factor)
- MDM4 (MDM4 regulator of p53)
- MED13L (mediator complex subunit 13L)
- MIDEAS (mitotic deacetylase associated SANT domain protein)
- MSL2 (MSL complex subunit 2)
- NBPF19 (NBPF member 19)
- NIN (ninein)
- NIPBL (NIPBL cohesin loading factor)
- NKTR (natural killer cell triggering receptor)
- NPAT (nuclear protein, coactivator of histone transcription)
- NPIPB4 (nuclear pore complex interacting protein family member B4)
- PAN3 (poly(A) specific ribonuclease subunit PAN3)
- PARP15 (poly(ADP-ribose) polymerase family member 15)
- PCF11 (PCF11 cleavage and polyadenylation factor subunit)
- PHC3 (polyhomeotic homolog 3)
- PLEKHM1P1 (pleckstrin homology and RUN domain containing M1 pseudogene 1)
- RAPGEF6 (Rap guanine nucleotide exchange factor 6)
- RASA2 (RAS p21 protein activator 2)
- RBM33 (RNA binding motif protein 33)
- RC3H1 (ring finger and CCCH-type domains 1)
- REL (REL proto-oncogene, NF-kB subunit)
- RESF1 (retroelement silencing factor 1)
- RICTOR (RPTOR independent companion of MTOR complex 2)
- RNF213 (ring finger protein 213)
- SCAF11 (SR-related CTD associated factor 11)
- SENP7 (SUMO specific peptidase 7)
- SETD2 (SET domain containing 2, histone lysine methyltransferase)
- SETX (senataxin)
- SLC12A6 (solute carrier family 12 member 6)
- SLFN12L (schlafen family member 12 like)
- SMCHD1 (structural maintenance of chromosomes flexible hinge domain containing 1)
- SMG1 (SMG1 nonsense mediated mRNA decay associated PI3K related kinase)
- SMG1P1 (SMG1 pseudogene 1)
- SMG1P3 (SMG1 pseudogene 3)
- SPDYE16 (speedy/RINGO cell cycle regulator family member E16)
- SPG11 (SPG11 vesicle trafficking associated, spatacsin)
- SSH2 (slingshot protein phosphatase 2)
- STK4 (serine/threonine kinase 4)
- TCP11L2 (t-complex 11 like 2)
- TET2 (tet methylcytosine dioxygenase 2)
- TNRC6B (trinucleotide repeat containing adaptor 6B)
- TUT7 (terminal uridylyl transferase 7)
- UBR2 (ubiquitin protein ligase E3 component n-recognin 2)
- USF3 (upstream transcription factor family member 3)
- USP15 (ubiquitin specific peptidase 15)
- VCPIP1 (valosin containing protein interacting protein 1)
- VPS13B (vacuolar protein sorting 13 homolog B)
- VPS13C (vacuolar protein sorting 13 homolog C)
- WHAMM (WASP homolog associated with actin, golgi membranes and microtubules)
- XRN1 (5'-3' exoribonuclease 1)
- ZBTB37 (zinc finger and BTB domain containing 37)
- ZCCHC2 (zinc finger CCHC-type containing 2)
- ZFC3H1 (zinc finger C3H1-type containing)
- ZNF292 (zinc finger protein 292)
- ZNF800 (zinc finger protein 800)
- ZZEF1 (zinc finger ZZ-type and EF-hand domain containing 1)
